# ELF3 AGBL2 positive cells in Heart

Organism: Homo sapiens
Source: Enrichr library Descartes Cell Types and Tissue 2021
Set type: marker genes of a cell type
Resource: https://descartes.brotmanbaty.org/bbi/human-gene-expression-during-development/

Genes (84):
ADAM29, ADH6, AGBL2, AGR2, ANKRD2, ASIP, ATP2A1, ATP2C2, ATP5MF-PTCD1, CAPN8, CAPN9, CAPS, CCDC17, CFAP184, CFAP276, CFAP57, CFAP73, CFAP74, CFAP95, CIMAP3, CLDN4, CLIC6, CLXN, CNBD2, CP,
CRLF1, CXCL17, CYP2W1, DEGS2, DNAH3, DNAH5, DNAH9, DRC10, DUSP13B, DYNLRB2, EDN3, EFCAB12, ELF3, FAM180A, FAM216B, FAM86C2P, FER1L6, FOXJ1, GAS6-DT, HCRTR2, HMGB1P1, HNF4G, IFT27, IL20RA, IQANK1,
ITIH1, MASP2, MDH1B, MS4A8, MTRNR2L6, MUC1, MUC4, NALCN-AS1, NBPF2P, ODAD1, ODAD3, PIH1D2, PRMT5-AS1, PRSS46P, RIPK4, RPL37P23, RSPH1, RXYLT1-AS1, SAXO2, SCGB1A1, SCGB3A2, SFTPB, SFTPC, SIX1, SLC44A4,
TACSTD2, TMC5, TMPRSS2, TTC23L, U6, VWA3A, WIF1, ZBBX, ZMYND10
